SJ000128325
Homo sapiens, DGIdb

Targets (11):
- SMAD3 (SMAD family member 3): DTC
- MITF (melanocyte inducing transcription factor): DTC
- RELA (RELA proto-oncogene, NF-kB subunit): DTC
- BAZ2B (bromodomain adjacent to zinc finger domain 2B): DTC
- NFKB2 (nuclear factor kappa B subunit 2): DTC
- IDH1 (isocitrate dehydrogenase (NADP(+)) 1): DTC
- HTT (huntingtin): DTC
- KDM4A (lysine demethylase 4A): DTC
- ATAD5 (ATPase family AAA domain containing 5): DTC
- NFKB1 (nuclear factor kappa B subunit 1): DTC
- KDM4E (lysine demethylase 4E): DTC
